# Kpnb1

Organism: Mus musculus
Source: miEAA, miRTarBase mature

microRNAs (3):
mmu-miR-15a-5p, mmu-miR-17-5p, mmu-miR-26a-5p
